Organism: Homo sapiens
Source: Harmonizome dataset HMDB Metabolites of Enzymes
Set type: metabolite
Association: protein-metabolite associations by manual literature curation
Measurement: association by literature curation

Genes (34):
- CPT1A (carnitine palmitoyltransferase 1A)
- DGAT1 (diacylglycerol O-acyltransferase 1)
- CES1 (carboxylesterase 1)
- PNPLA3 (patatin like domain 3, 1-acylglycerol-3-phosphate O-acyltransferase)
- APOB (apolipoprotein B)
- CETP (cholesteryl ester transfer protein)
- APOA4 (apolipoprotein A4)
- LIPA (lipase A, lysosomal acid type)
- CPT2 (carnitine palmitoyltransferase 2)
- MOGAT2 (monoacylglycerol O-acyltransferase 2)
- PNLIPRP1 (pancreatic lipase related protein 1)
- MTTP (microsomal triglyceride transfer protein)
- LIPG (lipase G, endothelial type)
- DGAT2 (diacylglycerol O-acyltransferase 2)
- APOE (apolipoprotein E)
- PNLIPRP2 (pancreatic lipase related protein 2 (gene/pseudogene))
- CD36 (CD36 molecule (CD36 blood group))
- PNLIP (pancreatic lipase)
- P4HB (prolyl 4-hydroxylase subunit beta)
- LIPE (lipase E, hormone sensitive type)
- CEL (carboxyl ester lipase)
- LIPF (lipase F, gastric type)
- MGLL (monoglyceride lipase)
- LPL (lipoprotein lipase)
- LIPC (lipase C, hepatic type)
- CPT1B (carnitine palmitoyltransferase 1B)
- MOGAT1 (monoacylglycerol O-acyltransferase 1)
- PLB1 (phospholipase B1)
- APOA5 (apolipoprotein A5)
- APOC3 (apolipoprotein C3)
- PNPLA4 (patatin like domain 4, phospholipase and triacylglycerol lipase)
- SLC27A1 (solute carrier family 27 member 1)
- APOA1 (apolipoprotein A1)
- MOGAT3 (monoacylglycerol O-acyltransferase 3)

Gene list: TG(20:2n6/14:0/22:2(13Z,16Z))
Link: http://www.hmdb.ca/metabolites/HMDB53267
